Organism: Homo sapiens
Source: Harmonizome dataset HMDB Metabolites of Enzymes
Set type: metabolite
Association: protein-metabolite associations by manual literature curation
Measurement: association by literature curation

Genes (34):
- APOA1 (apolipoprotein A1)
- APOA4 (apolipoprotein A4)
- APOA5 (apolipoprotein A5)
- APOB (apolipoprotein B)
- APOC3 (apolipoprotein C3)
- APOE (apolipoprotein E)
- CD36 (CD36 molecule (CD36 blood group))
- CEL (carboxyl ester lipase)
- CES1 (carboxylesterase 1)
- CETP (cholesteryl ester transfer protein)
- CPT1A (carnitine palmitoyltransferase 1A)
- CPT1B (carnitine palmitoyltransferase 1B)
- CPT2 (carnitine palmitoyltransferase 2)
- DGAT1 (diacylglycerol O-acyltransferase 1)
- DGAT2 (diacylglycerol O-acyltransferase 2)
- LIPA (lipase A, lysosomal acid type)
- LIPC (lipase C, hepatic type)
- LIPE (lipase E, hormone sensitive type)
- LIPF (lipase F, gastric type)
- LIPG (lipase G, endothelial type)
- LPL (lipoprotein lipase)
- MGLL (monoglyceride lipase)
- MOGAT1 (monoacylglycerol O-acyltransferase 1)
- MOGAT2 (monoacylglycerol O-acyltransferase 2)
- MOGAT3 (monoacylglycerol O-acyltransferase 3)
- MTTP (microsomal triglyceride transfer protein)
- P4HB (prolyl 4-hydroxylase subunit beta)
- PLB1 (phospholipase B1)
- PNLIP (pancreatic lipase)
- PNLIPRP1 (pancreatic lipase related protein 1)
- PNLIPRP2 (pancreatic lipase related protein 2 (gene/pseudogene))
- PNPLA3 (patatin like domain 3, 1-acylglycerol-3-phosphate O-acyltransferase)
- PNPLA4 (patatin like domain 4, phospholipase and triacylglycerol lipase)
- SLC27A1 (solute carrier family 27 member 1)

Gene set: TG(14:0/22:5(4Z,7Z,10Z,13Z,16Z)/22:5(7Z,10Z,13Z,16Z,19Z))
Link: http://www.hmdb.ca/metabolites/HMDB42748
